Organism: Rattus norvegicus
Source: miEAA, GO Annotations indirect mature

microRNAs (4):
- rno-let-7d-3p
- rno-miR-141-3p
- rno-miR-7a-5p
- rno-miR-7b

microRNA set: base-excision repair (GO:0006284)
